# glycerophospholipid metabolic pathway

Organism: Homo sapiens
Source: Rat Genome Database Pathway Ontology annotations
Evidence codes: EXP inferred from experiment; IEA electronic annotation

Those metabolic reactions involved in the synthesis, utilization and/or degradation of glycerophospholipids, also known as phospholipids. They are key components of membranes and some are also involved in signaling.

Genes annotated directly (2):
- GDE1 (glycerophosphodiester phosphodiesterase 1): EXP from SMPDB
- PTPMT1 (protein tyrosine phosphatase mitochondrial 1): EXP from SMPDB

Genes annotated directly: EXP from SMPDB; IEA from KEGG (25):
ACHE, AGPAT1, CDIPT, CDS1, CHAT, CHKA, CHPT1, CRLS1, DGKA, GPAM, GPD1, GPD2, LYPLA1, PCYT1A, PEMT, PGS1, PHOSPHO1, PISD, PLA2G15, PLA2G2D, PLA2G4B, PLD2, PLPP1, PTDSS1, PTDSS2

Genes annotated directly: IEA from KEGG (56):
- GNPAT (glyceronephosphate O-acyltransferase)
- PLA2G2C (phospholipase A2 group IIC)
- PLA2G1B (phospholipase A2 group IB)
- LPCAT3 (lysophosphatidylcholine acyltransferase 3)
- PNPLA6 (patatin like domain 6, lysophospholipase)
- GPD1L (glycerol-3-phosphate dehydrogenase 1 like)
- PCYT1B (phosphate cytidylyltransferase 1B, choline)
- PLA2G2A (phospholipase A2 group IIA)
- PLA2G2F (phospholipase A2 group IIF)
- DGKI (diacylglycerol kinase iota)
- PLA2G6 (phospholipase A2 group VI)
- LYPLA2 (lysophospholipase 2)
- MBOAT1 (membrane bound glycerophospholipid O-acyltransferase 1)
- DGKZ (diacylglycerol kinase zeta)
- LPCAT4 (lysophosphatidylcholine acyltransferase 4)
- JMJD7-PLA2G4B (JMJD7-PLA2G4B readthrough)
- PLA2G3 (phospholipase A2 group III)
- LPGAT1 (lysophosphatidylglycerol acyltransferase 1)
- AGPAT3 (1-acylglycerol-3-phosphate O-acyltransferase 3)
- PNPLA7 (patatin like domain 7, lysophospholipase)
- PCYT2 (phosphate cytidylyltransferase 2, ethanolamine)
- ETNK2 (ethanolamine kinase 2)
- PLA2G2E (phospholipase A2 group IIE)
- ETNK1 (ethanolamine kinase 1)
- PLA2G4E (phospholipase A2 group IVE)
- PLPP2 (phospholipid phosphatase 2)
- PLD1 (phospholipase D1)
- DGKB (diacylglycerol kinase beta)
- GPAT2 (glycerol-3-phosphate acyltransferase 2, mitochondrial)
- MBOAT2 (membrane bound glycerophospholipid O-acyltransferase 2)
- PLA2G12A (phospholipase A2 group XIIA)
- TAFAZZIN (tafazzin, phospholipid-lysophospholipid transacylase)
- GPAT3 (glycerol-3-phosphate acyltransferase 3)
- LCAT (lecithin-cholesterol acyltransferase)
- AGPAT4 (1-acylglycerol-3-phosphate O-acyltransferase 4)
- CHKB (choline kinase beta)
- GPAT4 (glycerol-3-phosphate acyltransferase 4)
- PLA2G12B (phospholipase A2 group XIIB)
- LPCAT2 (lysophosphatidylcholine acyltransferase 2)
- PLB1 (phospholipase B1)
- LCLAT1 (lysocardiolipin acyltransferase 1)
- PLA2G10 (phospholipase A2 group X)
- LPCAT1 (lysophosphatidylcholine acyltransferase 1)
- DGKQ (diacylglycerol kinase theta)
- DGKD (diacylglycerol kinase delta)
- AGPAT2 (1-acylglycerol-3-phosphate O-acyltransferase 2)
- DGKE (diacylglycerol kinase epsilon)
- PLA2G4A (phospholipase A2 group IVA)
- DGKG (diacylglycerol kinase gamma)
- PLA2G5 (phospholipase A2 group V)
- MBOAT7 (membrane bound acylglycerophosphatidylinositol O-acyltransferase MBOAT7)
- DGKH (diacylglycerol kinase eta)
- CDS2 (CDP-diacylglycerol synthase 2)
- CEPT1 (choline/ethanolamine phosphotransferase 1)
- SELENOI (selenoprotein I)
- PLPP3 (phospholipid phosphatase 3)

Further genes annotated to more specific terms (29):
- AGPS (alkylglycerone phosphate synthase)
- AMBRA1 (autophagy and beclin 1 regulator 1)
- BECN1 (beclin 1)
- CKMT1A (creatine kinase, mitochondrial 1A)
- CKMT1B (creatine kinase, mitochondrial 1B)
- CYCS (cytochrome c, somatic)
- EGFR (epidermal growth factor receptor)
- ERBB2 (erb-b2 receptor tyrosine kinase 2)
- FIG4 (FIG4 phosphoinositide 5-phosphatase)
- INPP4B (inositol polyphosphate-4-phosphatase type II B)
- INPP5D (inositol polyphosphate-5-phosphatase D)
- INPP5E (inositol polyphosphate-5-phosphatase E)
- NME4 (NME/NM23 nucleoside diphosphate kinase 4)
- PI4KA (phosphatidylinositol 4-kinase alpha)
- PIK3C2A (phosphatidylinositol-4-phosphate 3-kinase catalytic subunit type 2 alpha)
- PIK3C3 (phosphatidylinositol 3-kinase catalytic subunit type 3)
- PIK3CA (phosphatidylinositol-4,5-bisphosphate 3-kinase catalytic subunit alpha)
- PIK3CD (phosphatidylinositol-4,5-bisphosphate 3-kinase catalytic subunit delta)
- PIK3R1 (phosphoinositide-3-kinase regulatory subunit 1)
- PIK3R4 (phosphoinositide-3-kinase regulatory subunit 4)
- PIKFYVE (phosphoinositide kinase, FYVE-type zinc finger containing)
- PIP4K2A (phosphatidylinositol-5-phosphate 4-kinase type 2 alpha)
- PIP5K1A (phosphatidylinositol-4-phosphate 5-kinase type 1 alpha)
- PLCB1 (phospholipase C beta 1)
- PTEN (phosphatase and tensin homolog)
- SYNJ1 (synaptojanin 1)
- TAMM41 (TAM41 mitochondrial translocator assembly and maintenance homolog)
- TMEM256-PLSCR3 (TMEM256-PLSCR3 readthrough (NMD candidate))
- VAC14 (VAC14 component of PIKFYVE complex)

Identifier: PW:0000354
Parent terms: is a lipid metabolic pathway
Child terms with annotated genes: phosphatidylglycerol metabolic pathway (10); plasmalogen metabolic pathway (5); phosphatidylinositol metabolic pathway (23)
